Organism: Homo sapiens
Source: Enrichr library Virus-Host PPI P-HIPSTer 2020
Set type: human proteins that interact, or are predicted to interact, with a virus or viral protein
Resource: http://phipster.org/

Genes (19):
CD8A, SUMO1, STAT3, UBD, ATM, APP, SRPK2, GRB2, MLH1, EZR, BAG3, SRC, FN1, ELAVL1, DIAPH1, FASLG, STAT1, NAGK, SQSTM1

Gene list: Human coronavirus OC43 nsp6 (gene: orf1ab)
